endothelial cell morphogenesis
Sus scrofa, Gene Ontology annotations

The change in form (cell shape and size) that occurs during the differentiation of an endothelial cell.

Identifier: GO:0001886
Parent terms: is a epithelial cell morphogenesis; part of endothelial cell development
Aspect: biological process
Evidence codes: IBA biological aspect of ancestor; IEA electronic annotation; ISS sequence or structural similarity

Genes annotated directly (4):
- AMOTL2 (angiomotin like 2): involved in, IEA
- CDH5 (cadherin 5): involved in, ISS
- COL18A1 (collagen type XVIII alpha 1 chain): involved in, IBA
- MET (MET proto-oncogene, receptor tyrosine kinase): involved in, IEA
